Organism: Saccharomyces cerevisiae
Source: YeastEnrichr library PPI Hubs BioGRID 2018
Set type: interaction partners of the named gene

Genes (64):
- ABF2 (DNA-binding protein ABF2)
- AIM4 (Aim4p)
- ARP7 (Arp7p)
- ARP9 (Arp9p)
- CBC2 (nuclear cap-binding protein subunit CBC2)
- CCR4 (CCR4-NOT core exoribonuclease subunit CCR4)
- CCT3 (chaperonin-containing T-complex subunit CCT3)
- CMR1 (Cmr1p)
- CRM1 (exportin CRM1)
- DHH1 (DExD/H-box ATP-dependent RNA helicase DHH1)
- DSN1 (MIND complex subunit DSN1)
- GAL4 (galactose-responsive transcription factor GAL4)
- GCN5 (histone acetyltransferase GCN5)
- GIS2 (mRNA-binding translational activator GIS2)
- HHF1 (histone H4)
- HHF2 (histone H4)
- HHT1 (histone H3)
- HHT2 (histone H3)
- HIR1 (Hir1p)
- HIR2 (Hir2p)
- HTA1 (histone H2A)
- HTA2 (histone H2A)
- HTB1 (histone H2B)
- HTB2 (histone H2B)
- ISW1 (chromatin-remodeling ATPase ISW1)
- MED7 (mediator complex subunit MED7)
- MPT5 (Mpt5p)
- MRE11 (MRX complex nuclease subunit)
- MRPL16 (mitochondrial 54S ribosomal protein uL16m MRPL16)
- MUD1 (Mud1p)
- NAM8 (Nam8p)
- NHP6A (high-mobility group nucleosome-binding protein)
- NHP6B (high-mobility group nucleosome-binding protein)
- NUF2 (kinetochore-associated Ndc80 complex subunit NUF2)
- PDS1 (securin)
- PHO5 (acid phosphatase PHO5)
- PRP43 (DEAH-box ATP-dependent RNA helicase PRP43)
- PUF2 (Puf2p)
- PUF3 (mRNA-binding protein PUF3)
- RAP1 (DNA-binding transcription factor RAP1)
- RCK1 (putative serine/threonine protein kinase RCK1)
- RIO2 (protein kinase RIO2)
- RLM1 (Rlm1p)
- RPB7 (DNA-directed RNA polymerase II subunit RPB7)
- RPC82 (DNA-directed RNA polymerase III subunit C82)
- RTG3 (Rtg3p)
- RTT102 (Rtt102p)
- SBP1 (Sbp1p)
- SIZ1 (SUMO ligase SIZ1)
- SNF11 (Snf11p)
- SNF12 (Snf12p)
- SNF2 (SWI/SNF catalytic subunit SNF2)
- SNF5 (Snf5p)
- SNF6 (Snf6p)
- SPO7 (Nem1-Spo7 phosphatase regulatory subunit SPO7)
- SPT10 (Spt10p)
- SPT21 (Spt21p)
- SRB4 (Srb4p)
- SWI1 (Swi1p)
- SWP82 (Swp82p)
- TAF14 (TATA-binding protein-associated factor TAF14)
- TYE7 (Tye7p)
- URN1 (Urn1p)
- YAP1 (DNA-binding transcription factor YAP1)

Gene list: SWI3
